Metabolism: mitochondria: citric acid cycle
Caenorhabditis elegans, WormCat

Genes (23):
cts-1, dlst-1, F25H9.7, idh-1, idh-2, idha-1, idhb-1, idhg-1, idhg-2, mev-1, ogdh-1, pyc-1, pyk-2, sdha-1, sdha-2, sdhb-1, sdhd-1, suca-1, sucg-1, sucl-1, sucl-2, W02D3.12, Y57A10A.29
